Organism: Homo sapiens
Source: Alliance of Genome Resources disease annotations
Evidence codes: IAGP association of genotype and phenotype; IEA electronic annotation

Associated genes (1):
- EXOSC3 (exosome component 3): implicated via orthology, IEA based on RRP40 (Sce), Rrp40 (Dme), exosc3 (Dre) | implicated, IAGP

Disease: pontocerebellar hypoplasia type 1B
A severe pontocerebellar hypoplasia that is characterized by hypotonia, progressive microcephaly and developmental delay, has material basis in autosomal recessive inheritance of mutation in the EXOSC3 gene.
Identifier: DOID:0060266
Synonyms: EXOSC3-RELATED CONDITION; PCH1B
Parent terms: is a autosomal recessive disease; is a pontocerebellar hypoplasia type 1
